Organism: Homo sapiens
Source: Harmonizome dataset GO Biological Process Annotations 2023
Set type: biological process
Association: gene-biological process associations from curated gene annotations
Measurement: association by literature curation

Genes (7):
CYLD DLG1 DUSP1 DUSP10 EZR PTPN22 TREM2

Set: negative regulation of p38MAPK cascade
Link: http://amigo.geneontology.org/amigo/term/GO_1903753
